Organism: Mus musculus
Source: miEAA, miRPathDB GO Biological process mature

microRNAs (5):
- mmu-miR-5110
- mmu-miR-1936
- mmu-miR-697
- mmu-miR-3074-2-3p
- mmu-miR-151-5p

microRNA set: purine ribonucleotide biosynthetic process
